Relations of Homo sapiens ARHGAP17 in MSigDB transcription factor motif sets, through Pathway Commons

ARHGAP17 has its expression controlled by MYC.